# gga-miR-1729-3p

Organism: Gallus gallus
Source: miRDB v6.0
Method: targets predicted by MirTarget, scored from 50 to 100; a score above 80 is most likely real

Predicted targets, score 80 to 90 (4):
- ACSL6 (acyl-CoA synthetase long-chain family member 6)
- PRMT3 (protein arginine methyltransferase 3)
- MSRB3 (methionine sulfoxide reductase B3)
- PJA2 (praja ring finger ubiquitin ligase 2)

Transcript models since retired from RefSeq, score 80 or more (1):
- XM_015294079
